Organism: Mus musculus
Source: MouseCyc, ConsensusPathDB

Genes (4):
Shmt2 Tmlhe Aldh9a1 Bbox1

Pathway: L-carnitine biosynthesis
